# peptide-methionine (S)-S-oxide reductase activity

Organism: Gallus gallus
Source: Gene Ontology annotations
Aspect: molecular function
Evidence codes: IBA biological aspect of ancestor; IEA electronic annotation

Catalysis of the reaction: L-methionyl-[protein] + [thioredoxin]-disulfide + H2O = L-methionyl-(S)-S-oxide-[protein] + [thioredoxin]-dithiol.

Genes annotated directly (2):
- MSRA (methionine sulfoxide reductase A): enables, IEA
- LOC101749201 (peptide methionine sulfoxide reductase MsrA-like): enables, IEA; IBA

Identifier: GO:0008113
Synonyms: methionine sulfoxide (protein) reductase activity; peptide-methionine-(S)-S-oxide reductase activity; protein-methionine-S-oxide reductase activity
Parent terms: is a oxidoreductase activity, acting on a sulfur group of donors, disulfide as acceptor; is a catalytic activity, acting on a protein
